negative regulation of myotube differentiation
Macaca mulatta, Gene Ontology annotations

Any process that decreases the frequency, rate or extent of myotube differentiation. Myotube differentiation is the process in which a relatively unspecialized cell acquires specialized features of a myotube cell. Myotubes are multinucleated cells that are formed when proliferating myoblasts exit the cell cycle, differentiate and fuse.

Identifier: GO:0010832
Parent terms: is a regulation of myotube differentiation; is a negative regulation of striated muscle cell differentiation
Regulates: negatively regulates myotube differentiation
Aspect: biological process
Evidence codes: IEA electronic annotation

Genes annotated directly: involved in, IEA (7):
BHLHE41, NOTCH1, NKX2-5, CCN3, HDAC5, RPL3L, TMEM119
